Gene set: TEF-1 (part 2 of 4)
Species: Homo sapiens
Database: Harmonizome dataset MotifMap Predicted Transcription Factor Targets
Description: TEA domain family member 1 (SV40 transcriptional enhancer factor). This gene encodes a ubiquitous transcriptional enhancer factor that is a member of the TEA/ATTS domain family. This protein directs the transactivation of a wide variety of genes and, in placental cells, also acts as a transcriptional repressor. Mutations in this gene cause Sveinsson's chorioretinal atrophy. Additional transcript variants have been described but their full-length natures have not been experimentally verified. [provided by RefSeq, May 2010] (NCBI Entrez Gene Database, 7003)
Set type: transcription factor
Association: target gene-transcription factor associations predicted using known transcription factor binding site motifs
Measurement: association by computational motif search

Genes, continued:
DCAF12L1 DCAF13 DCAF13P3 DCAF15 DCAF16 DCAF17 DCAF4 DCAF5 DCAF6 DCAF8 DCAKD DCBLD1 DCBLD2 DCC DCDC1 DCDC2 DCDC2B DCHS2 DCLK1 DCLRE1C DCP1B DCP2 DCPH1 DCPS DCST1
DCSTAMP DCT DCTD DCTN1 DCTN1-AS1 DCTN3 DCTN4 DCTN5 DCUN1D1 DCUN1D2 DCUN1D3 DCUN1D4 DCXR DDAH1 DDB1 DDB2 DDC DDHD1 DDHD2 DDI1 DDI2 DDIT3 DDN DDO DDOST
DDR1 DDR2 DDRGK1 DDX1 DDX10 DDX11 DDX12P DDX17 DDX19A DDX19B DDX20 DDX23 DDX24 DDX25 DDX31 DDX39B DDX3X DDX4 DDX41 DDX42 DDX46 DDX47 DDX49 DDX50 DDX52
DDX53 DDX55 DDX56 DDX59 DDX6 DECR2 DEDD DEDD2 DEF6 DEF8 DEFB1 DEFB105A DEFB106A DEFB107B DEFB113 DEFB114 DEFB115 DEFB116 DEFB119 DEFB121 DEFB122 DEFB123 DEFB127 DEFB128 DEFB129
DEFB133 DEFB136 DEGS1 DEGS2 DEK DELE1 DELEC1 DEMA1 DENND10P1 DENND11 DENND1A DENND1B DENND2A DENND2C DENND2D DENND3 DENND4A DENND4C DENND5A DENND5B DENND6A DEPDC1B DEPDC4 DEPDC5 DEPP1
DEPTOR DERL1 DERL2 DERL3 DES DET1 DEUP1 DEXI DFFB DGAT1 DGAT2 DGAT2L6 DGCR5 DGCR6 DGCR6L DGCR8 DGKA DGKB DGKD DGKE DGKG DGKH DGKI DGKK DGKZ
DGLUCY DGUOK DHCR24 DHCR7 DHDDS DHFR2 DHH DHODH DHRS1 DHRS11 DHRS12 DHRS13 DHRS3 DHRS4 DHRS4L1 DHRS4L2 DHRS7B DHRS7C DHRS9 DHTKD1 DHX15 DHX16 DHX30 DHX32 DHX33
DHX36 DHX37 DHX38 DHX40 DHX57 DHX9 DIABLO DIAPH1 DIAPH2 DIAPH3 DIAPH3-AS1 DIAPH3-AS2 DICER1 DIDO1 DIMT1 DIO2-AS1 DIO3OS DIP2A DIP2A-IT1 DIP2B DIP2C DIPK1B DIPK1C DIPK2A DIRAS1
DIRAS2 DIRAS3 DIRC1 DIRC3 DIS3L DIS3L2 DISC1 DISP1 DISP2 DIXDC1 DKFZp451B082 DKK1 DKK2 DKK3 DKK4 DKKL1 DLAT DLC1 DLD DLEC1 DLEU1 DLEU2 DLEU7 DLEU7-AS1 DLG1
DLG2 DLG3 DLG4 DLG5 DLG5-AS1 DLGAP1 DLGAP1-AS1 DLGAP1-AS3 DLGAP1-AS4 DLGAP1-AS5 DLGAP2 DLGAP3 DLGAP4 DLGAP5 DLK1 DLK2 DLL1 DLL3 DLL4 DLX1 DLX2 DLX4 DLX5 DLX6-AS1 DMAC2L
DMBT1 DMC1 DMD DMGDH DMKN DMP1 DMPK DMRT1 DMRT2 DMRT3 DMRTA1 DMRTA2 DMRTB1 DMRTC1 DMRTC2 DMTF1 DMTN DMWD DMXL1 DMXL2 DNA2 DNAAF11 DNAAF2 DNAAF3 DNAAF4
DNAAF4-CCPG1 DNAAF5 DNAAF6 DNAAF8 DNAAF9 DNAH1 DNAH10 DNAH11 DNAH12 DNAH14 DNAH17 DNAH17-AS1 DNAH2 DNAH3 DNAH5 DNAH6 DNAH7 DNAH8 DNAH9 DNAI1 DNAI2 DNAI7 DNAJA1 DNAJA1P5 DNAJA4
DNAJB12 DNAJB13 DNAJB14 DNAJB2 DNAJB4 DNAJB5 DNAJB6 DNAJB8-AS1 DNAJB9 DNAJC1 DNAJC10 DNAJC11 DNAJC13 DNAJC14 DNAJC16 DNAJC17 DNAJC18 DNAJC21 DNAJC22 DNAJC24 DNAJC27 DNAJC27-AS1 DNAJC28 DNAJC3 DNAJC30
DNAJC5 DNAJC5B DNAJC6 DNAJC7 DNAJC9 DNAL1 DNALI1 DNASE1 DNASE1L1 DNASE1L2 DNASE1L3 DNASE2B DNER DNHD1 DNM1 DNM1P35 DNM2 DNM3 DNMBP-AS1 DNMT3A DNMT3B DNMT3L DNPEP DNPH1 DNTT
DNTTIP2 DOC2A DOC2B DOC2GP DOCK1 DOCK10 DOCK11 DOCK2 DOCK3 DOCK4 DOCK5 DOCK7 DOCK8 DOCK8-AS1 DOCK9 DOK1 DOK2 DOK3 DOK4 DOK5 DOK6 DOK7 DOLPP1 DONSON DOP1A
DOP1B DORIP1 DOT1L DPAGT1 DPCD DPEP1 DPEP2 DPEP3 DPF1 DPF3 DPH1 DPH3 DPH3P1 DPH5 DPH6 DPM1 DPM2 DPM3 DPP10 DPP3 DPP4 DPP6 DPP7 DPPA3 DPPA4
DPPA5 DPT DPY19L1 DPY19L1P1 DPY19L1P2 DPY19L3 DPY19L4 DPY30 DPYD DPYD-AS1 DPYS DPYSL2 DR1 DRAM1 DRAM2 DRC1 DRC11 DRC12 DRC2 DRC4 DRC7 DRC8 DRC9 DRD2 DRD3
DRD5 DRG1 DRGX DROSHA DRP2 DSC2 DSC3 DSCAM DSCAM-AS1 DSCAM-IT1 DSCAML1 DSCR4 DSCR9 DSE DSEL DSG1 DSG3 DSG4 DSP DST DSTN DSTYK DTD2 DTHD1 DTNA
DTNB DTNBP1 DTWD1 DTWD2 DTX2 DTX3 DTX3L DTX4 DUBR DUOX1 DUOX2 DUOXA1 DUOXA2 DUS3L DUS4L DUSP1 DUSP10 DUSP11 DUSP13B DUSP14 DUSP15 DUSP16 DUSP18 DUSP19 DUSP2
DUSP21 DUSP22 DUSP23 DUSP26 DUSP28 DUSP29 DUSP5 DUSP6 DUSP7 DUSP9 DVL1 DVL2 DVL3 DYM DYNC1H1 DYNC1I1 DYNC1I2 DYNC1LI2 DYNC2LI1 DYNLL1 DYNLL2 DYNLRB1 DYNLRB2 DYNLT3 DYRK1A
DYRK1B DYRK2 DYRK3 DYRK4 DYSF DZANK1 DZIP1 DZIP1L DZIP3 E2F3 E2F4 E2F5 E2F7 EAF1 EAF2 EBAG9 EBF1 EBF2 EBF3 EBF4 EBLN2 EBNA1BP2 EBP EBPL ECD
ECE1 ECE2 ECEL1 ECH1 ECHDC3 ECHS1 ECI1 ECI2 ECM2 ECPAS ECRG4 ECSCR ECSIT ECT2 ECT2L EDA EDARADD EDC4 EDDM3B EDEM1 EDEM2 EDEM3 EDF1 EDIL3 EDN1
EDN2 EDN3 EEA1 EED EEF1A1 EEF1A2 EEF1AKMT1 EEF1AKMT3 EEF1D EEF1DP3 EEF1E1 EEF1G EEF2K EEF2KMT EEFSEC EEIG1 EEIG2 EEPD1 EFCAB10 EFCAB11 EFCAB12 EFCAB13 EFCAB14 EFCAB3 EFCAB5
EFCAB6 EFCAB7 EFCAB9 EFCC1 EFEMP1 EFEMP2 EFHB EFHC1 EFHC2 EFHD1 EFHD2 EFL1 EFL1P1 EFNA1 EFNA3 EFNA5 EFNB1 EFNB3 EFR3A EFR3B EFTUD2 EGF EGFEM1P EGFL7 EGFLAM
EGFLAM-AS2 EGFLAM-AS4 EGFR EGFR-AS1 EGOT EGR1 EGR2 EGR3 EGR4 EHBP1 EHD3 EHD4 EHF EHHADH EHHADH-AS1 EHMT1 EHMT2 EIF1AX EIF1B EIF2A EIF2AK2 EIF2AK4 EIF2B1 EIF2B2 EIF2B3
EIF2B4 EIF2B5 EIF2D EIF2S1 EIF2S2 EIF3B EIF3C EIF3CL EIF3D EIF3F EIF3G EIF3H EIF3I EIF3J EIF3K EIF3L EIF3M EIF4A2 EIF4E1B EIF4E2 EIF4E3 EIF4EBP1 EIF4EBP2 EIF4EBP3 EIF4ENIF1
EIF4G1 EIF4G2 EIF4G3 EIF4H EIF5 EIF5A EIF5B EIF6 ELAC1 ELAC2 ELAPOR1 ELAPOR2 ELAVL1 ELAVL4 ELF2 ELF3 ELF4 ELF5 ELFN1 ELK3 ELK4 ELMO2 ELMO3 ELMOD2 ELMOD3
ELN ELOF1 ELOVL1 ELOVL2 ELOVL2-AS1 ELOVL3 ELOVL4 ELOVL5 ELOVL6 ELP2 ELP3 ELP4 ELP6 EMB EMBP1 EMC1 EMC2 EMC6 EMC7 EMC8 EMC9 EMCN EMD EME1 EMG1
EMID1 EMILIN1 EMILIN2 EMILIN3 EML1 EML2 EML3 EML4 EML5 EML6 EMP1 EMP2 EMP3 EMSY EMX1 EN1 EN2 ENAH ENAM ENC1 ENDOD1 ENDOU ENG ENGASE ENHO
ENKD1 ENO1 ENO1-AS1 ENO2 ENO3 ENO4 ENOPH1 ENOSF1 ENOX1 ENPEP ENPP1 ENPP2 ENPP3 ENPP5 ENPP6 ENPP7 ENSA ENTPD1 ENTPD2 ENTPD3 ENTPD3-AS1 ENTPD4 ENTPD5 ENTPD6 ENTPD7
ENTREP1 ENTREP2 ENTREP3 ENY2 EOGT EOLA2 EOMES EP400 EPAS1 EPB41 EPB41L1 EPB41L2 EPB41L3 EPB41L4A EPB41L4B EPC1 EPC2 EPCIP EPDR1 EPG5 EPGN EPHA1-AS1 EPHA2 EPHA3 EPHA4
EPHA6 EPHA7 EPHA8 EPHB1 EPHB2 EPHB4 EPHB6 EPHX3 EPHX4 EPM2A EPM2AIP1 EPN2 EPN2-IT1 EPN3 EPO EPPIN EPPIN-WFDC6 EPRS1 EPS15L1 EPS8 EPS8L1 EPS8L2 EPS8L3 EPX EPYC
EQTN ERAL1 ERAP1 ERAP2 ERAS ERBB2 ERBB3 ERBIN ERC1 ERC2 ERC2-IT1 ERCC1 ERCC2 ERCC4 ERCC6 ERCC6L2 ERCC6L2-AS1 ERCC8 EREG ERF ERFE ERG ERG28 ERGIC1 ERGIC3
ERH ERI2 ERI3 ERICH2 ERLEC1 ERLIN2 ERMP1 ERN2 ERO1A ERO1B ERP44 ERRFI1 ERVK13-1 ESAM ESD ESF1 ESPL1 ESPN ESPNL ESR1 ESR2 ESRP1 ESRRA ESRRB ESX1
ESYT1 ESYT2 ESYT3 ETAA1 ETF1 ETFA ETFB ETFDH ETFRF1 ETHE1 ETNK1 ETNK2 ETS1 ETS2 ETV3 ETV4 ETV5 ETV6 EVA1B EVA1C EVC EVC2 EVI2A EVI2B EVI5
EVI5L EVL EVX1 EVX2 EWSAT1 EWSR1 EXD2 EXD3 EXO1 EXO5 EXOC1 EXOC3L1 EXOC3L2 EXOC3L4 EXOC4 EXOC6 EXOC6B EXOC7 EXOG EXOSC1 EXOSC10 EXOSC3 EXOSC4 EXOSC7 EXOSC9
EXPH5 EXT2 EXTL1 EXTL2 EYA2 EYA3 EYA4 EYS EZH1 EZH2 F10 F11 F2 F2R F2RL1 F2RL2 F3 F5 F8 FA2H FAAH FAAP24 FABP1 FABP12 FABP3
FABP4 FABP5 FABP5P3 FABP6 FABP9 FADS1 FADS2 FADS3 FADS6 FAF1 FAF2 FAH FAHD2CP FAIM FAIM2 FALEC FAM107A FAM110A FAM110B FAM110C FAM110D FAM111A FAM114A1 FAM120A FAM120AOS
FAM120B FAM124A FAM124B FAM131A FAM131B FAM131C FAM133A FAM133B FAM133CP FAM135A FAM135B FAM138C FAM13A FAM13A-AS1 FAM13B FAM13C FAM149A FAM149B1 FAM151A FAM151B FAM156A FAM161A FAM162A FAM163A FAM167A-AS1
FAM167B FAM168A FAM170A FAM170B-AS1 FAM171A1 FAM171B FAM177A1 FAM177B FAM178B FAM180A FAM180B FAM181A FAM181A-AS1 FAM184A FAM186B FAM187A FAM187B FAM193B FAM194C FAM199X FAM209A FAM209B FAM20B FAM217B FAM221A
FAM221B FAM222A-AS1 FAM222B FAM226B FAM227A FAM228B FAM234B FAM236A FAM241A FAM241B FAM24A FAM24B FAM24B-CUZD1 FAM25A FAM3B FAM3C FAM3D FAM47E FAM50B FAM53B FAM53C FAM76A FAM78B FAM81A FAM81B
FAM89A FAM89B FAM8A1 FAM91A1 FAN1 FANCA FANCB FANCC FANCD2 FANCD2OS FANCE FANCL FANCM FANK1 FANK1-AS1 FAP FAR1 FAR2 FARP1 FARP2 FARSB FAS FASLG FASTK FASTKD1
FASTKD2 FASTKD3 FAT2 FAT3 FAT4 FATE1 FAXDC2 FBF1 FBH1 FBL FBLIM1 FBLL1 FBLN1 FBLN2 FBLN5 FBLN7 FBN1 FBN2 FBP1 FBRS FBRSL1 FBXL13 FBXL14 FBXL17 FBXL18
FBXL19 FBXL19-AS1 FBXL2 FBXL21P FBXL22 FBXL4 FBXL5 FBXL7 FBXL8 FBXL9P FBXO11 FBXO15 FBXO16 FBXO2 FBXO21 FBXO22-AS1 FBXO24 FBXO25 FBXO28 FBXO3 FBXO32 FBXO36 FBXO38 FBXO39 FBXO4
FBXO40 FBXO41 FBXO42 FBXO43 FBXO44 FBXO45 FBXO48 FBXO7 FBXO8 FBXO9 FBXW10B FBXW2 FBXW4 FBXW7 FBXW9 FCAMR FCER1G FCF1 FCGR1BP FCGR2A FCGR2B FCGR2C FCGR3A FCGR3B FCGRT
FCHO1 FCHO2 FCHSD1 FCHSD2 FCMR FCN1 FCRL2 FCRL3 FCRL5 FCRL6 FCRLA FDCSP FDFT1 FDPS FDX1 FDX2 FDXACB1 FECH FEM1B FER FER1L4 FER1L5 FERD3L FERMT1 FERMT2
FES FEZ1 FEZ2 FEZF1 FEZF2 FFAR1 FFAR2 FGA FGB FGD1 FGD2 FGD3 FGD4 FGD5 FGD6 FGF1 FGF10 FGF11 FGF13 FGF14 FGF14-AS2 FGF14-IT1 FGF16 FGF17 FGF18
FGF21 FGF22 FGF3 FGF4 FGF5 FGF6 FGF7 FGF8 FGF9 FGFBP1 FGFBP3 FGFR1 FGFR2 FGFR3 FGFR4 FGG FGGY FGL1 FGR FH FHAD1 FHDC1 FHIP1A FHIP1B FHIP2A
FHIT FHL1 FHL2 FHL3 FHL5 FHOD1 FHOD3 FIBCD1 FIBIN FIBP FICD FIGLA FIGN FIGNL1 FIGNL2 FILIP1 FILIP1L FIMP1 FIP1L1 FIRRM FITM1 FITM2 FJX1 FKBP10 FKBP11
FKBP14 FKBP15 FKBP1A FKBP1A-SDCBP2 FKBP1B FKBP2 FKBP3 FKBP4 FKBP6 FKBP9 FKBPL FKRP FKTN FLACC1 FLAD1 FLCN FLG FLG2 FLI1 FLII FLJ12825 FLJ16124 FLJ16779 FLJ21408 FLJ30679
FLJ31104 FLJ33534 FLJ33581 FLJ37035 FLJ37201 FLJ39080 FLJ40288 FLJ42102 FLJ42351 FLJ42393 FLJ44313 FLJ44635 FLJ45513 FLJ46284 FLNA FLNB FLNC FLOT1 FLRT1 FLRT2 FLRT3 FLT1 FLT4 FLVCR2 FLYWCH1
FMC1 FMC1-LUC7L2 FMN1 FMN2 FMNL1 FMNL2 FMNL3 FMO1 FMO3 FMO4 FMO5 FMO6P FMO9P FMOD FMR1 FMR1-AS1 FMR1NB FN1 FNBP1 FNBP1L FNBP4 FNDC1 FNDC10 FNDC3A FNDC3B
FNDC4 FNDC5 FNDC7 FNDC8 FNIP1 FNIP2 FNTB FOCAD FOLH1 FOLH1B FOLR1 FOLR2 FOS FOSB FOSL2 FOXA2 FOXA3 FOXB1 FOXB2 FOXC1 FOXC2 FOXD1 FOXD2-AS1 FOXD3 FOXD4L1
FOXD4L3 FOXD4L6 FOXE1 FOXE3 FOXG1 FOXI2 FOXI3 FOXJ1 FOXJ2 FOXJ3 FOXK1 FOXL2 FOXM1 FOXN1 FOXN2 FOXN3 FOXN3-AS1 FOXN4 FOXO1 FOXO3 FOXO4 FOXP1 FOXP2 FOXP3 FOXP4
FOXQ1 FOXR1 FOXRED1 FOXS1 FPGS FPR1 FPR2 FPR3 FRA10AC1 FRAS1 FRAT1 FREM2 FREM3 FREY1 FRMD3 FRMD4A FRMD4B FRMD5 FRMD6 FRMD6-AS1 FRMD6-AS2 FRMPD1 FRMPD2 FRRS1 FRRS1L
FRS2 FRS3 FRY FRYL FRZB FSAF1 FSBP FSCN1 FSCN3 FSD1 FSD1L FSD2 FSHR FSIP1 FSIP2 FSTL1 FSTL3 FSTL4 FSTL5 FTCD FTCDNL1 FTHL17 FTL FTLP10 FTO
FTSJ1 FTSJ3 FUBP3 FUCA1 FUNDC2P2 FUOM FURIN FUS FUT8 FUT9 FUZ FXR1 FXR2 FXYD1 FXYD2 FXYD3 FXYD5 FXYD6-FXYD2 FXYD7 FYB2 FYCO1 FYN FYTTD1 FZD2 FZD3
FZD4 FZD5 FZD6 FZD7 FZD8 FZR1 G0S2 G2E3 G3BP1 G6PC1 G6PC2 G6PC3 G6PD GAB1 GAB2 GABARAP GABARAPL1 GABARAPL2 GABBR1 GABBR2 GABPB1 GABPB1-IT1 GABPB2 GABRA1 GABRA2
GABRA3 GABRA5 GABRA6 GABRB2 GABRE GABRG1 GABRG2 GABRG3 GABRP GABRQ GABRR3 GAD1 GADD45B GALC GALE GALK2 GALM GALNT1 GALNT10 GALNT12 GALNT13 GALNT14 GALNT15 GALNT16 GALNT18
GALNT2 GALNT3 GALNT5 GALNT6 GALNT7 GALNTL6 GALR1 GALR2 GALR3 GALT GAN GANAB GANC GAP43 GAPDH GAPDHS GAPT GAPVD1 GAR1 GAREM1 GARIN1A GARIN1B GARIN2 GARIN4 GARIN5A
GARIN6 GARNL3 GARRE1 GARS1 GART GAS2 GAS2L1 GAS2L2 GAS2L3 GAS8-AS1 GASK1A GASK1B GAST GATA2 GATA3 GATA4 GATA5 GATA6 GATAD1 GATAD2A GATAD2B GATD1 GATM GBA1 GBA1LP
GBA2 GBA3 GBE1 GBF1 GBGT1 GBP2 GBP3 GBP4 GBP5 GBP6 GBP7 GBX1 GBX2 GC GCA GCAT GCC1 GCH1 GCHFR GCK GCKR GCLC GCLM GCN1 GCNT1
GCNT2 GCNT3 GCNT4 GCNT7 GCOM1 GCSAML GCSH GDA GDAP1 GDAP1L1 GDAP2 GDF10 GDF11 GDF5 GDF5-AS1 GDF6 GDF7 GDI1 GDI2 GDNF GDNF-AS1 GDPD2 GDPD3 GDPD5 GDPGP1
GEM GEMIN2 GEMIN4 GEMIN6 GEMIN7 GET3 GET4 GFAP GFI1 GFM1 GFM2 GFOD1 GFPT1 GFPT2 GFRA1 GFRA2 GFRA3 GFRA4 GFRAL GGA1 GGA2 GGA3 GGCT GGH GGN
GGNBP2 GGPS1 GGT1 GGT5 GGT6 GGT7 GGTA1P GH1 GHDC GHITM GHR GHRHR GHRL GHRLOS GHSR GID4 GID8 GIGYF2 GIMAP1 GIMAP1-GIMAP5 GIMAP2 GIMAP4 GIMAP5 GIMAP7 GIMD1
GINM1 GINS1 GINS2 GINS3 GIP GIPC1 GIPC2 GIPR GIT1 GIT2 GJA1 GJA10 GJA3 GJA4 GJA5 GJA8 GJB1 GJB2 GJB3 GJB4 GJB5 GJB6 GJB7 GJC1 GJC2
GJD2 GJD4 GK GK2 GK3 GK5 GKN1 GLA GLB1L2 GLB1L3 GLCE GLDN GLE1 GLG1 GLI2 GLI3 GLI4 GLIPR1 GLIPR2 GLIS2 GLIS3 GLIS3-AS1 GLMN GLMP GLO1
GLOD4 GLOD5 GLP1R GLP2R GLRA1 GLRA2 GLRA3 GLRA4 GLRB GLRX2 GLRX3 GLS GLS2 GLT6D1 GLT8D1 GLTPD2 GLYAT GLYATL3 GLYCAM1 GM2A GMCL1 GMDS GMEB2 GMFG GMNC
GMPPA GMPR GMPR2 GMPS GNA11 GNA12 GNA14 GNA15 GNAI1 GNAI2 GNAI3 GNAL GNAQ GNAS GNAS-AS1 GNAT1 GNAT2 GNAT3 GNAZ GNB2 GNB3 GNB5 GNE GNG10 GNG11
GNG12 GNG13 GNG2 GNG4 GNG5 GNG8 GNGT2 GNL2 GNL3 GNL3L GNLY GNPAT GNPDA1 GNPDA2 GNPTAB GNPTG GNRH1 GNRH2 GNS GOLGA1 GOLGA2 GOLGA4 GOLGA5 GOLGA7 GOLGA7B
GOLGB1 GOLIM4 GOLM1 GOLM2 GOLPH3 GOLT1B GON4L GOPC GORAB GORASP1 GORASP2 GOSR1 GOSR2 GOT1 GOT2 GP2 GP6 GP9 GPAM GPAT2 GPAT3 GPAT4 GPATCH1 GPATCH11 GPATCH2
GPATCH2L GPATCH3 GPATCH4 GPBAR1 GPBP1 GPC2 GPC3 GPC4 GPC5 GPC6 GPC6-AS2 GPCPD1 GPD1 GPD2 GPHA2 GPHB5 GPHN GPHRA GPI GPIHBP1 GPKOW GPLD1 GPM6A GPM6B GPN1
GPNMB GPR101 GPR107 GPR108 GPR12 GPR132 GPR135 GPR137 GPR137B GPR141 GPR142 GPR148 GPR149 GPR150 GPR151 GPR153 GPR157 GPR158 GPR15LG GPR160 GPR161 GPR162 GPR171 GPR173 GPR174
GPR176 GPR179 GPR18 GPR180 GPR183 GPR19 GPR20 GPR21 GPR25 GPR26 GPR27 GPR3 GPR31 GPR32 GPR34 GPR37 GPR37L1 GPR39 GPR4 GPR45 GPR50 GPR52 GPR55 GPR6 GPR61
GPR63 GPR65 GPR68 GPR75 GPR78 GPR82 GPR83 GPR84 GPR85 GPR88 GPRASP2 GPRASP3 GPRC5A GPRC5B GPRC5C GPRC5D GPRC6A GPRIN2 GPRIN3 GPS2 GPSM1 GPSM2 GPSM3 GPT GPT2
GPX2 GPX3 GPX5 GPX6 GPX7 GPX8 GRAMD1A GRAMD1B GRAMD1C GRAMD2A GRAMD2B GRAMD4 GRAP2 GRAPL GRB14 GRB7 GREB1 GREB1L GREM1 GREP1 GRHL1 GRHL2 GRHL3 GRHPR GRIA1
GRIA2 GRIA3 GRIA4 GRID1 GRID2 GRIK1 GRIK1-AS1 GRIK1-AS2 GRIK2 GRIK3 GRIK4 GRIK5 GRIN1 GRIN2A GRIN2B GRIN2C GRIN2D GRIN3A GRIN3B GRIP1 GRIP2 GRIPAP1 GRK2 GRK3 GRK5
GRK7 GRM1 GRM2 GRM3 GRM4 GRM5 GRM5-AS1 GRM6 GRM7 GRM8 GRN GRP GRPEL1 GRPR GRTP1 GRXCR1 GRXCR2 GSAP GSC GSC2 GSDMA GSDMB GSDMC GSE1 GSG1
GSK3B GSKIP GSN GSPT1 GSPT2 GSS GSTA2 GSTA3 GSTA4 GSTA5 GSTCD GSTK1 GSTM1 GSTM2 GSTM3 GSTM4 GSTM5 GSTO1 GSTO2 GSTT1 GSTT2 GSTTP2 GSX1 GSX2 GTF2A1
GTF2A1L GTF2B GTF2E1 GTF2E2 GTF2F1 GTF2F2 GTF2H1 GTF2H2B GTF2H2C GTF2H3 GTF2H4 GTF2I GTF2IP1 GTF2IRD1 GTF2IRD2 GTF2IRD2B GTF3A GTF3C1 GTF3C2 GTF3C3 GTF3C4 GTPBP10 GTPBP2 GTPBP3 GTPBP8
GTSE1 GTSF1 GTSF1L GUCA1A GUCA1C GUCA2A GUCA2B GUCD1 GUCY1A2 GUCY1B1 GUCY1B2 GUCY2C GUCY2F GUCY2GP GUF1 GUK1 GULP1 GUSB GVINP1 GYG1 GYG2 GYPA GYPB GYPC GYS1
GYS2 GZF1 GZMA GZMB GZMK H1-10 H1-2 H1-3 H1-4 H1-7 H1-8 H1-9P H19 H2AC1 H2AC15 H2AC16 H2AC2P H2AC8 H2AJ H2AZ1 H2AZ2 H2BC10 H2BC13 H2BC15 H2BC18
H2BC26 H2BC3 H2BC5 H2BC6 H2BW2 H2BW4P H3-4 H3-5 H3C11 H3C13 H3C4 H3C7 H3P6 H4C13 H4C14 H4C16 H4C3 H4C4 H4C6 H4C8 HABP2 HABP4 HACD2 HACD4 HACE1
HACL1 HACL2 HADH HADHA HADHB HAGH HAGHL HAL HAMP HAO1 HAO2 HAPLN2 HAPLN3 HAPLN4 HARBI1 HARS1 HARS2 HAS1 HAS2 HAS2-AS1 HAS3 HAT1 HAUS1 HAUS2 HAUS4
HAUS5 HAUS6 HAUS7 HAVCR1 HBA1 HBA2 HBB HBD HBE1 HBEGF HBG1 HBG2 HBS1L HCAR1 HCAR2 HCCAT5 HCCS HCFC1 HCG11 HCG23 HCG25 HCG4B HCLS1 HCN1 HCN3
HCP5 HCRT HCRTR1 HCRTR2 HDAC1 HDAC10 HDAC3 HDAC5 HDAC6 HDAC7 HDAC8 HDAC9 HDC HDDC2 HDGF HDGFL1 HDGFL2 HDGFL3 HDHD2 HDHD3 HDHD5-AS1 HDLBP HEATR1 HEATR3 HEATR4
HEATR5A HECA HECTD2 HECTD3 HECTD4 HECW1 HECW2 HELB HELLS HELQ HELT HELZ HELZ2 HEMGN HENMT1 HEPACAM HEPH HEPHL1 HERC1 HERC2 HERC2P9 HERC3 HERC4 HERC5 HERPUD1
HERPUD2 HES1 HES2 HES3 HES5 HES6 HES7 HESX1 HEXA HEXB HEXIM1 HEXIM2 HEY2 HFE HFM1 HGD HGF HGFAC HHAT HHATL HHEX HHIP HHIPL1 HHIPL2 HHLA1
HHLA2 HIBADH HIBCH HIC2 HID1 HIF1A HIF1AN HIF3A HIGD1B HIGD2A HIKESHI HILPDA HINFP HINT2 HINT3 HIP1 HIP1R HIPK1 HIPK3 HIPK4 HIRA HIVEP1 HIVEP2 HIVEP3 HJURP
HJV HK1 HK3 HKDC1 HLA-B HLA-C HLA-DMA HLA-DMB HLA-DOA HLA-DOB HLA-DPA1 HLA-DQA1 HLA-DQA2 HLA-DQB1 HLA-DRA HLA-DRB1 HLA-DRB5 HLA-DRB6 HLA-J HLA-L HLCS HLF HLTF HLTF-AS1 HLX
HM13 HM13-AS1 HMBOX1 HMBS HMCN1 HMG20A HMGA1 HMGA2 HMGB1 HMGB3 HMGB4 HMGCL HMGCLL1 HMGCR HMGCS1 HMGCS2 HMGN3 HMGN4 HMGXB3 HMGXB4 HMHB1 HMMR HMOX1 HMOX2 HMX1
HMX2 HMX3 HNF1A HNF1B HNF4A HNF4G HNMT HNRNPA1 HNRNPA1P33 HNRNPA3 HNRNPC HNRNPF HNRNPH2 HNRNPH3 HNRNPL HNRNPM HNRNPU HNRNPUL1 HNRNPUL2-BSCL2 HOATZ HOGA1 HOMER1 HOMER2 HOMEZ HOOK1
HOPX HORMAD1 HORMAD2 HOTAIRM1 HOXA-AS3 HOXA10-HOXA9 HOXA11 HOXA11-AS HOXA13 HOXA2 HOXA6 HOXA7 HOXA9 HOXB-AS1 HOXB-AS3 HOXB1 HOXB4 HOXB6 HOXB7 HOXB8 HOXB9 HOXC10 HOXC11 HOXC12 HOXC13
HOXC4 HOXC5 HOXC6 HOXC8 HOXD-AS2 HOXD10 HOXD11 HOXD12 HOXD13 HOXD3 HOXD4 HOXD8 HOXD9 HP1BP3 HPCA HPCAL1 HPDL HPF1 HPGDS HPN HPN-AS1 HPRT1 HPS1 HPS3 HPS4
HPS5 HPS6 HPSE HPSE2 HPVC1 HPX HPYR1 HR HRAS HRC HRCT1 HRG HRH1 HRH2 HRH4 HRK HS1BP3 HS2ST1 HS3ST1 HS3ST2 HS3ST3A1 HS3ST3B1 HS3ST4 HS3ST5 HS3ST6
HS6ST2-AS1 HSD11B1 HSD11B1L HSD11B2 HSD17B11 HSD17B12 HSD17B2 HSD17B3 HSD17B4 HSD17B7 HSD17B7P2 HSD17B8 HSD3B7 HSD52 HSDL2 HSF1 HSF2BP HSF4 HSF5 HSP90AA1 HSP90AB1 HSP90B2P HSPA12B HSPA14 HSPA1B
HSPA2 HSPA4 HSPA4L HSPA6 HSPA8 HSPB2 HSPB2-C11orf52 HSPB3 HSPB6 HSPB8 HSPB9 HSPBAP1 HSPBP1 HSPD1 HSPG2 HSPH1 HTATIP2 HTATSF1 HTR1A HTR1B HTR1E HTR1F HTR2A HTR2B HTR2C
HTR3A HTR3B HTR3C HTR3E HTR4 HTR5A HTR6 HTR7P1 HTRA1 HTRA3 HUNK HUS1 HUS1B HUWE1 HVCN1 HYAL1 HYAL2 HYAL6P HYCC1 HYDIN HYI HYLS1 HYOU1 HYPK IAH1
IAPP IARS2 IBTK ICA1 ICA1L ICAM1 ICAM2 ICAM3 ICAM5 ICOS ID1 ID2 ID3 ID4 IDH1-AS1 IDH2 IDH3A IDH3B IDH3G IDO1 IDO2 IDS IER2 IER3 IER5L
IFFO1 IFFO2 IFI16 IFI27 IFI27L2 IFI30 IFI35 IFI6 IFIH1 IFIT1 IFIT2 IFIT3 IFIT5 IFITM3 IFITM5 IFNA8 IFNAR2 IFNB1 IFNG IFNGR1 IFNGR2 IFNK IFNL2 IFNL4 IFNLR1
IFNW1 IFRD1 IFRD2 IFT122 IFT172 IFT20 IFT25 IFT27 IFT38 IFT43 IFT74 IFT80 IFT81 IFT88 IFTAP IGBP1 IGF1 IGF1R IGF2 IGF2BP1 IGF2BP2 IGF2BP2-AS1 IGF2BP3 IGF2R IGFALS
IGFBP1 IGFBP2 IGFBP4 IGFBP6 IGFBP7 IGFBPL1 IGFL1 IGFL4 IGFN1 IGHE IGIP IGLL1 IGLL5 IGSF1 IGSF11 IGSF11-AS1 IGSF21 IGSF22 IGSF23 IGSF3 IGSF6 IGSF9B IHH IHO1 IKBKB
IKBKE IKBKG IKZF1 IKZF2 IKZF3 IKZF4 IL10 IL10RA IL10RB IL11RA IL12A IL12B IL12RB1 IL13 IL13RA1 IL13RA2 IL15 IL16 IL17D IL17F IL17RA IL17RB IL17RC IL17RE IL18BP
IL18R1 IL18RAP IL19 IL1B IL1R1 IL1R2 IL1RAP IL1RAPL1 IL1RN IL2 IL20 IL20RA IL20RB IL21 IL21R IL21R-AS1 IL22 IL23A IL23R IL24 IL25 IL26 IL27 IL2RA IL2RG
IL3 IL31 IL31RA IL32 IL33R IL36A IL36B IL36G IL36R IL36RN IL37 IL38 IL4 IL4R IL5 IL5RA IL6 IL6R IL6ST IL7R IL9 ILDR1 ILF2 ILF3 ILF3-DT
ILKAP ILRUN IMMP1L IMMP2L IMMT IMP3 IMP4 IMPA2 IMPACT IMPDH1 IMPG1 IMPG2 INAVA INCENP INE1 INF2 ING1 ING2 INHBA-AS1 INIP INKA1 INKA2 INMT INMT-MINDY4 INO80
INO80B INO80B-WBP1 INO80C INPP1 INPP4A INPP4B INPP5A INPP5B INPP5D INPP5E INPP5F INPP5J INPP5K INPPL1 INS INS-IGF2 INSC INSIG1 INSIG2 INSL5 INSL6 INSM1 INSRR INSYN1 INSYN2A
INSYN2B INTS1 INTS10 INTS11 INTS12 INTS13 INTS2 INTS3 INTS4 INTS5 INTS6 INTS6L INTS8 INTS9 INVS IP6K3 IPCEF1 IPMK IPO11 IPO13 IPO4 IPO5 IPO7 IPO9 IQCB1
IQCC IQCF1 IQCF2 IQCF4P IQCF5 IQCF6 IQCH IQCH-AS1 IQCJ IQCJ-SCHIP1 IQCK IQCN IQGAP1 IQGAP2 IQGAP3 IQSEC2 IQSEC3 IQUB IRAG1 IRAG2 IRAK1 IRAK1BP1 IRAK4 IRF1 IRF2
IRF2BP1 IRF2BP2 IRF2BPL IRF3 IRF4 IRF5 IRF6 IRF8 IRF9 IRS1 IRS2 IRS4 IRX2 IRX2-DT IRX5 IRX6 ISCA2 ISCU ISG15 ISG20 ISG20L2 ISL1 ISL2 ISLR ISM1
ISM1-AS1 ISOC1 ISOC2 IST1 ISX ISYNA1 ITCH ITFG1 ITFG2 ITGA1 ITGA10 ITGA2 ITGA2B ITGA3 ITGA4 ITGA5 ITGA6 ITGA7 ITGA8 ITGA9 ITGAE ITGAM ITGAV ITGAX ITGB1
ITGB1BP1 ITGB3 ITGB3BP ITGB4 ITGB5 ITGB6 ITGB7 ITGB8 ITGBL1 ITIH1 ITIH2 ITIH3 ITIH4 ITIH5 ITLN1 ITM2A ITM2B ITM2C ITPA ITPK1 ITPK1-AS1 ITPKA ITPKB ITPKC ITPR1
ITPR2 ITPR3 ITPRID1 ITPRIP ITPRIPL1 ITSN1 ITSN2 IVD IVL IVNS1ABP IYD IZUMO1 IZUMO1R IZUMO3 JAG1 JAG2 JAK1 JAK2 JAK3 JAKMIP1 JAKMIP2 JAKMIP2-AS1 JAKMIP3 JAM2 JAM3
JAML JARID2 JCAD JDP2 JHY JKAMP JMJD1C JMJD6 JMJD7 JMY JOSD2 JPH2 JPT2 JPX JRKL JRKL-AS1 JTB JUP KALRN KANK1 KANK3 KANK4 KANSL1L KANSL3 KARS1
KASH5 KAT14 KAT2A KAT2B KAT5 KAT6A KAT7 KAT8 KATNBL1 KATNIP KAZALD1 KAZN KBTBD11 KBTBD12 KBTBD2 KBTBD3 KBTBD6 KBTBD7 KBTBD8 KCNA1 KCNA10 KCNA2 KCNA5 KCNAB1 KCNAB1-AS1
KCNAB1-AS2 KCNAB2 KCNAB3 KCNB1 KCNB2 KCNC1 KCNC2 KCNC3 KCNC4 KCND1 KCND2 KCND3 KCNE2 KCNE4 KCNE5 KCNF1 KCNG1 KCNG4 KCNH2 KCNH3 KCNH5 KCNH6 KCNH7 KCNH8 KCNIP1
KCNIP2 KCNIP3 KCNJ1 KCNJ10 KCNJ12 KCNJ13 KCNJ14 KCNJ15 KCNJ16 KCNJ2 KCNJ2-AS1 KCNJ3 KCNJ5 KCNJ5-AS1 KCNJ8 KCNJ9 KCNK1 KCNK13 KCNK15 KCNK16 KCNK17 KCNK2 KCNK3 KCNK4 KCNK5
